Transcription factor: ZNF688 (zinc finger protein 688)
Species: Homo sapiens
Database: ChEA3 tissue library, all tissues
Content: genes co-expressed with the factor in samples of this tissue

Co-expressed genes (300):
SLC25A48, MTHFD2P1, RP11-628J14.1, RP11-93O17.2, AC006509.7, PCDHB1, HMGN1P14, GBP1P1, RAB12, GPR35, SHOX, SPATA4, SULT1A1, SLC60A2P1, RP5-928E24.4, RPS3AP46, LRRC69, RP11-154D6.2, RP11-354K4.1, NOG, CHST5, RP11-24B13.2, RPS6KA6, BTBD7P1, MARCKSL1P2,
CDKL1, RP11-113I24.1, LIPH, ALG14, CNR2, LPIN3, CD47, AC000367.1, SLC25A45, NTNG1, PDZD7, MIX23, EMX2, EYA1, PDGFA, NEUROD2, RNF122, GCM1, NEK8, KLLN, LYPD4, RP11-38O23.4, ADRB1, PCNX2, CPEB1,
DCUN1D3, AFMID, ZNF414, APOBEC3D, HTATSF1P1, ZNF578, MYO15A, GPLD1, ZNF66, CTD-2521M24.4, APOOL, NABP1, PGBD4, SFI1, BTN3A2, MYO3B, HEPACAM, AC008686.1, GPR85, FAM124A, SPATA17, KCNJ3, HNRNPA1P54, SLITRK4, MARVELD2,
ABC7-42418200C9.1, BPNT1, RHD, SCYL3, RP11-484L7.1, MOGAT3, ZNG1C, RP11-358L22.2, DNAJB5P1, LRTM1, MIXL1, RPSAP48, LRRC37A, CSF2RA, RP11-179A10.2, PPARA, DPP6, PPIL6, IBA57, RSKR, RP11-350G24.2, PTGIR, CFAP251, GDPGP1, CACNA1A,
FGF8, SLITRK5, TRIM72, KCNJ2, PPM1N, CRB1, PLAG1, VDAC1P8, MMACHC, SCLY, RNASEH2B, RP5-994D16.11, UBTFL9, NIFKP4, TTC39C, RP3-499B10.3, RPLP0P2, RP13-93L13.2, SIX3, ATAD3C, ZNF26, ZNF557, ARID3A, MEMO1, OSBPL6,
VRK3, MAST4, SRGAP1, SCUBE1, SYT12, GTF2IRD2, PLEKHA3, EEF1A1P31, RP11-473P24.2, TNFSF13B, TFAP4, RP11-229P13.2, RP11-503N18.5, FKBP9P1, CNNM2, RPGRIP1, TRIM41, NDUFV3, SUZ12P1, GSTO2, ZNG1E, RP11-43P5.1, GFOD1, SAG, AC004386.4,
LIN52, PTGR3, RPS2P45, RRN3P3, PLD5, SHF, AC091493.1, ARHGEF26, KIAA1210, GJD2, CEP43, KB-1980E6.2, HNRNPA1P40, COMMD4, Z97634.3, YIPF4, MAS1, RP1-34L19.1, RAD54L2, IRF2BPL, CACNA1D, RAD52, TIMM50, SENP2, PRRG3,
DBP, BCDIN3D, TMEM68, RNF152, BMPR1B, NUBPL, FEM1A, GANC, CTD-2299E8.1, SCIN, USP8, FAM184B, PAN3, HS3ST1, SCRG1, CTD-2062F14.2, DNASE1, ZBTB8B, ZNF493, ZBTB8A, NOVA2, STPG1, CCNI2, PDE11A, PITX1,
REX1BD, ZBTB20, AP1M1, RP11-111M22.2, SERAC1, EFR3B, ZC3H8, SLITRK2, DIS3L, MYADML, ZNF397, ZNF333, GMFB, KCNJ15, CICP27, MMAB, SNX22, USF1, GON4L, MS4A2, SENP5, ZNF527, CA5A, SEZ6, ZNF891,
COG8, U2AF1L4, ARHGEF10, RNF168, FADS3, CMB9-22P13.1, DMWD, TTI2, RP11-44M6.3, NAALADL2, NDUFS7, PAQR7, RPL32P3, COA8, VPS53, CCNDBP1, ZNF320, FOXP1, TRIM73, C10orf67, THRB, PEAK3, RP11-324H7.1, LMOD3, MINAR2,
FOXD2, FGF18, RHOXF2B, IFNL3P1, ZNHIT1, ARK2C, ZNF70, AICDA, FBXL17, TSLIG1, LRRC74B, RP11-617J18.1, PPIAL4G, MORN3, RBM22P2, RP11-15G8.1, METTL2A, NPM1P40, TLCD2, DNMT3A, MED19, FIS1, EI24, MAFF, RIC3,
RP11-329N22.2, CCBE1, RP4-569D19.5, MLLT3, TTLL5, KCNMB1, CHST12, MARVELD3, ZNF774, SCAND2P, HYPK, XPNPEP3, USP27X, KRTAP5-4, ERCC4, C2orf92, ZC2HC1C, GABBR2, PPIE, CCDC170, NEUROD1, CHST6, SYT14, CEP41, USHBP1
